Gene set: BD 1047
Species: Homo sapiens
Database: Harmonizome dataset CTD Gene-Chemical Interactions
Link: http://ctdbase.org/detail.go?type=chem&acc=C097963
Set type: chemical
Association: gene-chemical associations by manual literature curation
Measurement: association by literature curation

Genes (9):
FOSL1, MAPK8, CCL2, GRIN1, RELA, JUN, MAPK3, MAPK1, FOS
